16921376-GeneList
Homo sapiens, Harmonizome dataset GeneSigDB Published Gene Signatures

Study: PMID:16921376
Link: http://genesigdb.org/genesigdb/signaturedetail.jsp?signatureId=16921376-GeneList
Set type: PubMedID
Association: gene-PubMedID associations by PubMedID of publication reporting gene signature
Measurement: association by data aggregation

Genes (56):
- RRM2 (ribonucleotide reductase regulatory subunit M2)
- RAD21 (RAD21 cohesin complex component)
- CDCA8 (cell division cycle associated 8)
- CMAS (cytidine monophosphate N-acetylneuraminic acid synthetase)
- KIF4A (kinesin family member 4A)
- TTK (TTK protein kinase)
- LSM4 (LSM4 homolog, U6 small nuclear RNA and mRNA degradation associated)
- ECT2 (epithelial cell transforming 2)
- MCM7 (minichromosome maintenance complex component 7)
- MELK (maternal embryonic leucine zipper kinase)
- HDGF (heparin binding growth factor)
- MTCH2 (mitochondrial carrier 2)
- PCNA (proliferating cell nuclear antigen)
- ZWINT (ZW10 interacting kinetochore protein)
- ACTL6A (actin like 6A)
- TOP2A (DNA topoisomerase II alpha)
- EZH2 (enhancer of zeste 2 polycomb repressive complex 2 subunit)
- RAD51AP1 (RAD51 associated protein 1)
- MCM2 (minichromosome maintenance complex component 2)
- FOXM1 (forkhead box M1)
- TPX2 (TPX2 microtubule nucleation factor)
- NUP205 (nucleoporin 205)
- DKC1 (dyskerin pseudouridine synthase 1)
- RRM1 (ribonucleotide reductase catalytic subunit M1)
- ESPL1 (extra spindle pole bodies like 1, separase)
- CCNB2 (cyclin B2)
- UNG (uracil DNA glycosylase)
- PRC1 (protein regulator of cytokinesis 1)
- TRIP13 (thyroid hormone receptor interactor 13)
- CCNB1 (cyclin B1)
- H2AZ1 (H2A.Z variant histone 1)
- CDCA3 (cell division cycle associated 3)
- CDC20 (cell division cycle 20)
- NEK2 (NIMA related kinase 2)
- OIP5 (Opa interacting protein 5)
- MCM10 (minichromosome maintenance 10 replication initiation factor)
- NXT1 (nuclear transport factor 2 like export factor 1)
- MAD2L1 (mitotic arrest deficient 2 like 1)
- CDC6 (cell division cycle 6)
- UBE2C (ubiquitin conjugating enzyme E2 C)
- KIF20A (kinesin family member 20A)
- NDUFAB1 (NADH:ubiquinone oxidoreductase subunit AB1)
- CTPS1 (CTP synthase 1)
- ELAVL1 (ELAV like RNA binding protein 1)
- AURKB (aurora kinase B)
- PTTG1 (PTTG1 regulator of sister chromatid separation, securin)
- MSH6 (mutS homolog 6)
- CCT5 (chaperonin containing TCP1 subunit 5)
- ATAD2 (ATPase family AAA domain containing 2)
- FEN1 (flap structure-specific endonuclease 1)
- RNASEH2A (ribonuclease H2 subunit A)
- RFC4 (replication factor C subunit 4)
- ASF1B (anti-silencing function 1B histone chaperone)
- CEP55 (centrosomal protein 55)
- DHCR7 (7-dehydrocholesterol reductase)
- H2AX (H2A.X variant histone)
